GO term: regulation of cellular response to heat
Species: Macaca mulatta
Database: Gene Ontology annotations
Description: Any process that modulates the frequency, rate or extent of cellular response to heat.
Identifier: GO:1900034
Synonyms: regulation of cellular response to heat stress
Parent terms: is a regulation of cellular response to stress
Regulates: regulates cellular response to heat
Child terms with annotated genes: positive regulation of cellular response to heat (1)
Aspect: biological process
Evidence codes: IEA electronic annotation

Genes annotated directly: involved in, IEA (4):
- CHORDC1 (cysteine and histidine rich domain containing 1)
- CREBBP (CREB binding protein)
- EP300 (E1A binding protein p300)
- HSF1 (heat shock transcription factor 1)

Further genes annotated to more specific terms (1):
IER5
